# CCCUACC

Organism: Homo sapiens
Source: miEAA, miRBase Seed family mature

microRNAs (1):
hsa-miR-3162-3p
